Organism: Homo sapiens
Source: DisGeNET, curated associations
Class: Disease or Syndrome

Associated genes (4):
- CACNB4 (calcium voltage-gated channel auxiliary subunit beta 4): score 0.30; CTD; 1 papers
- CHRNA7 (cholinergic receptor nicotinic alpha 7 subunit): score 0.30; CTD; 1 papers
- SCN1A (sodium voltage-gated channel alpha subunit 1): score 0.30; CTD; 1 papers
- JRK (Jrk helix-turn-helix protein): score 0.30; CTD; 1 papers

Disease: Generalized convulsive epilepsy
UMLS: C0311334
